Organism: Homo sapiens
Source: Enrichr library Rummagene signatures
Set type: gene sets mined from supplementary tables of open-access papers
Resource: https://rummagene.com/

Labelled up (32):
ADGRG2, ADGRV1, AKAP11, ALS2CL, ANKRD37, ATF3, ATG9B, ATP13A4, BNIPL, CES1, CES1P1, CLN8, CRACDL, CXCL1, CXCL2, CXCL3, DDC, DNAJC5B, DOCK9, DUSP1, DUSP2, DYRK3, EDNRB, EMP2, EVA1C,
EXOC3L2, FHDC1, FOLR2, FOLR3, FOXA2, GRAMD2A, RIPOR2

Gene set: PMC6969427-10020 2019 135 MOESM1 ESM.xlsx-Asthma-IPF-Up-Regulated DIPs
Study: PMC6969427
